# ESX1

Organism: Homo sapiens
Source: Harmonizome dataset Pathway Commons Protein-Protein Interactions
Set type: interacting protein
Association: protein-protein associations from low-throughput or high-throughput protein-protein interaction data
Measurement: association by data aggregation

ESX homeobox 1. This gene encodes a dual-function 65 kDa protein that undergoes proteolytic cleavage to produce a 45 kDa N-terminal fragment with a paired-like homeodomain and a 20 kDa C-terminal fragment with a proline-rich domain. The C-terminal fragment localizes to the cytoplasm while the N-terminal fragment localizes exclusively to the nucleus. In contrast to human, the mouse homolog has a novel PN/PF motif in the C-terminus and is paternally imprinted in placental tissue. This gene likely plays a role in placental development and spermatogenesis. [provided by RefSeq, Jan 2010] (NCBI Entrez Gene Database, 80712)

Genes (4):
TRAP1, KRAS, SLC1A2, EXOC2

Link: http://www.ncbi.nlm.nih.gov/gene/80712
